Relations of Homo sapiens HTR1B in curated interaction databases, through Pathway Commons

HTR1B interacts with ACTN2 (IntAct/BioGRID) [PMID 32296183]; ADPGK (BioGRID) [PMID 33961781]; ATP5F1A (BioGRID) [PMID 33961781]; ATP5F1B (BioGRID) [PMID 33961781]; ATP5F1C (BioGRID) [PMID 33961781]; ATP5F1D (BioGRID) [PMID 33961781]; ATP5ME (BioGRID) [PMID 33961781]; ATP5MJ (BioGRID) [PMID 33961781]; ATP5PB (BioGRID) [PMID 33961781]; ATP5PD (BioGRID) [PMID 33961781]; ATP5PO (BioGRID) [PMID 33961781]; CD209 (IntAct/BioGRID) [PMID 26186194, 28514442, 33961781]; CERS2 (BioGRID) [PMID 33961781]; CIT (BioGRID) [PMID 31586073]; ELOVL1 (BioGRID) [PMID 33961781]; ENTPD2 (BioGRID) [PMID 33961781]; EXTL3 (BioGRID) [PMID 33961781]; FAM20B (BioGRID) [PMID 33961781]; FAM234A (BioGRID) [PMID 33961781]; FAM3C (BioGRID) [PMID 33961781]; FGFR1 (IntAct) [PMID 22035699]; FUT8 (BioGRID) [PMID 33961781]; GALNT2 (BioGRID) [PMID 33961781]; GALNT6 (BioGRID) [PMID 33961781]; GLB1L2 (BioGRID) [PMID 33961781].
HTR1B interacts with GNAO1 (IntAct) [PMID 29925951]; GNB1 (IntAct) [PMID 29925951]; GNG2 (IntAct) [PMID 29925951]; GOLGA5 (BioGRID) [PMID 33961781]; GPRC5C (BioGRID) [PMID 33961781]; GPX8 (BioGRID) [PMID 33961781]; GSTK1 (IntAct/BioGRID) [PMID 17353931]; GXYLT1 (BioGRID) [PMID 33961781]; HTR1A (BIND/IntAct/HPRD) [PMID 11854302, 22035699]; HTR1D (BIND/BioGRID/HPRD) [PMID 11854302]; KDSR (BioGRID) [PMID 33961781]; LNPEP (BioGRID) [PMID 33961781]; MDFI (IntAct/BioGRID) [PMID 24722188, 25416956, 25910212]; MPDU1 (BioGRID) [PMID 33961781]; MSMO1 (BioGRID) [PMID 33961781]; MT-ATP6 (BioGRID) [PMID 33961781]; MT-ATP8 (BioGRID) [PMID 33961781]; MT-CO1 (BioGRID) [PMID 33961781]; MYC (BIND) [PMID 12808131]; NDC1 (BioGRID) [PMID 33961781]; NME2 (IntAct/BioGRID) [PMID 17353931]; OXA1L (BioGRID) [PMID 33961781]; POMGNT1 (BioGRID) [PMID 33961781]; RER1 (BioGRID) [PMID 33961781]; RETREG3 (BioGRID) [PMID 33961781].
HTR1B interacts with RFNG (BioGRID) [PMID 33961781]; RFT1 (BioGRID) [PMID 33961781]; RMDN3 (BioGRID) [PMID 33961781]; SCAMP2 (BioGRID) [PMID 33961781]; SIGMAR1 (BioGRID) [PMID 33961781]; SLC1A4 (BioGRID) [PMID 33961781]; SLC43A3 (BioGRID) [PMID 33961781]; SNX13 (BioGRID) [PMID 33961781]; SYNE1 (BioGRID) [PMID 33961781]; SYNE2 (BioGRID) [PMID 33961781]; SYNGR2 (BioGRID) [PMID 33961781]; TGFB1 (BioGRID) [PMID 33961781]; TMCC3 (BioGRID) [PMID 33961781]; TMEM87A (BioGRID) [PMID 33961781]; TTYH3 (BioGRID) [PMID 33961781]; UNC93B1 (BioGRID) [PMID 33961781]; VKORC1L1 (BioGRID) [PMID 33961781]; XXYLT1 (BioGRID) [PMID 33961781].
HTR1B is in a complex with HTR1A (CORUM) [PMID 11854302]; HTR1D (CORUM) [PMID 11854302].